CREBZF (CREB/ATF bZIP transcription factor)
Homo sapiens, ChEA3 tissue library, circulatory

Content: genes co-expressed with the factor in samples of this tissue

Co-expressed genes (300):
DMTF1, BRWD1, ZDHHC17, PHC3, MBD5, ZBTB44, UBN2, MKLN1, N4BP2L2, LHFPL5, PTAR1, PFN1P2, KCNJ13, DDHD1, ZNF233, ZBTB25, MYSM1, DGKH, ZNF37A, NUFIP2, SLC25A36, ARID1B, ANKRD10, SERPINA10, TET2,
B4GALNT2, KMT2C, PTEN, SMG1, POU5F2, ZBTB37, SMAD2, INTS6, NKTR, TRAPPC3L, TIGD1, AC092881.1, POU2F1, EFHC1, SZT2, PCDHA4, SREK1, RUFY3, ATAD2B, HELB, ODF2L, SHPRH, ZNF280D, TAOK1, ZNF37BP,
KIAA2012, SCART1, RP11-646I6.3, NXNL2, KANSL1L, RCOR3, ASB4, POLR1HASP, SNX13, RPAP2, KLRD1, BLOC1S6, EYS, CFAP69, S100PBP, ZNF445, RP11-33B1.1, EPPIN, SPATA6L, PGBD2, MON2, RP11-157K17.5, ADAM32, BAZ2B, CCDC171,
GLB1L3, BMS1P1, ZEB2, ZC3H11A, WHAMMP2, RP11-1023L17.1, DNAJB14, ZNF75D, RBM12B, ZNF224, OGT, CYB5R4, ACSM2A, SHOC1, SLC35A3, JAK2, ZSCAN30, CFL1P1, CYP46A1, GPR155, FNTA, TMEM45A, VMP1, NFAT5, ZMYM2,
RP11-453N18.1, EFCAB13, AC024560.3, RNF217, GOLGA2P5, PRDM5, CLN5, ZNF264, DELEC1, IGFL4, ZNRF2, CCDC122, RP11-504P24.3, TPH2, TRIM33, ATXN7, AP000769.1, AGO3, KDM7A, RP11-484L7.2, ATP10B, KIAA0825, DICER1, PIKFYVE, HELZ,
STK3, ZNF638, PTBP2, TEX35, ZDHHC15, DDX17, LNPEP, NOPCHAP1, AC073333.1, AKR1B15, ZC3H11D, CCDC125, ASPA, LRRTM2, PDE6A, FGF13, NUDT16L2P, ERVW-1, AP3B2, HTN1, PUS7L, PHIP, CCDC30, KLF8, RBMS1,
FAM241A, MAK, TBL1XR1, HECTD2, MPV17L, WHAMMP3, CTD-2554C21.2, VNN3P, REV3L, GOLGA8N, NPAP1, ZNF529, ZNF670-ZNF695, SPEF2, ZNF292, VPS13C, CDKL5, FOXO3, OLA1P3, ZNF439, CYSLTR1, INO80D, ANKRD36BP2, AL023806.1, STK33,
RP11-203I2.2, AP002962.1, LRCH3, NEDD4, CLK4, SSBP2, ZFYVE16, SYT15, KRABD5, SYN3, USP33, GPATCH2L, TAS2R64P, GATAD1, ZNF621, HACE1, MTRFR, TTC34, MINDY2, IFNW1, ZNF506, GPR18, CAPS2, ZNF154, SRSF11,
CLMN, KPNA5, USP15, TEX9, RP11-9J18.1, SCAF11, UTS2B, RBM33, ARID2, APOL4, SMCHD1, SMAD4, SPATA6, SP3, BCLAF3, PIAS1, UNC80, RP11-749H20.3, ZNF546, WDPCP, CYB5R5, TMC2, CREB1, PCCA, FBXL3,
CNTLN, RP11-455G16.1, PCNX1, RP11-437B10.1, RP11-153M7.3, ZFP14, GALR1, ZNF780A, PPIP5K2, HMBOX1, PPM1A, RP11-308D16.2, C4BPB, RLIMP1, MYO9A, ZNF431, SPDYE5, ORC4, MIPOL1, FAM47E, ANKRD20A19P, FAM151B, GK5, SFT2D2, NHLRC3,
FBXL4, NPIPB5, RP5-1021I20.4, ZNF788P, DPY19L2P2, DYNAP, CHP2, LASP1NB, STARD9, ZNF471, KCNT2, ABO, ZNF680, XRN1, PARP15, LRRC37A3, ALG13, GRK3, RP11-182I10.2, GADL1, HAPSTR1, RDH16, CEP350, RP11-386I23.1, UGT1A7,
AC008072.1, RP11-226E21.4, POLK, SNRPGP18, ZNF780B, ZNF480, INTU, L3MBTL1, LPP, MAGI2, NF1, CASD1, RP3-449O17.1, KCNV1, CPLANE1, CCDC148, RPL23AP23, ZNF347, USF3, NPHP3, ACSM2B, SHISA9, PTGR2, ACAP2, TTBK2
